Set: noradrenaline and adrenaline degradation
Species: Homo sapiens
Database: Harmonizome dataset HumanCyc Pathways
Link: http://humancyc.org/HUMAN/NEW-IMAGE?type=PATHWAY&object=PWY-6342
Set type: pathway
Association: protein-pathway associations from curated pathways
Measurement: association by literature curation

Genes (11):
ADH1B, ADH4, ADH6, ALDH2, ALDH3A2, COMT, LRTOMT, MAOA, MAOB, PNMT, RNLS
